Organism: Homo sapiens
Source: DoRothEA
Confidence scale: A (highest, curated) to E (lowest, predicted from motifs or co-expression)

Confidence A, negative mode of regulation (3):
MTTP LRP1 ABCA1

Confidence A, positive mode of regulation (13):
- ACLY (ATP citrate lyase)
- ACOT7 (acyl-CoA thioesterase 7)
- EBP (EBP cholestenol delta-isomerase)
- FDFT1 (farnesyl-diphosphate farnesyltransferase 1)
- HMGCR (3-hydroxy-3-methylglutaryl-CoA reductase)
- INSIG1 (insulin induced gene 1)
- LDLR (low density lipoprotein receptor)
- NPC1L1 (NPC1 like intracellular cholesterol transporter 1)
- PCSK9 (proprotein convertase subtilisin/kexin type 9)
- PCYT2 (phosphate cytidylyltransferase 2, ethanolamine)
- PON1 (paraoxonase 1)
- SQLE (squalene epoxidase)
- STARD4 (StAR related lipid transfer domain containing 4)

Transcription factor: SREBF2 (sterol regulatory element binding transcription factor 2)
